Organism: Arabidopsis thaliana
Source: AGRIS AtRegNet

DAP-seq targets, PMID 27203113 (314):
ABCG42, ABCG5, ABR1, ACT1, AGL98, ALATS, ANTR2, APG1, APO2, APT2, APY1, ARC5, ARR11, AT1G01540, AT1G06030, AT1G07220, AT1G09320, AT1G09490, AT1G10865, AT1G12250, AT1G12830, AT1G13370, AT1G15125, AT1G16320, AT1G16810,
AT1G17620, AT1G18360, AT1G19025, AT1G21790, AT1G23500, AT1G27700, AT1G29760, AT1G30730, AT1G34040, AT1G43810, AT1G48120, AT1G49230, AT1G50040, AT1G51090, AT1G51270, AT1G54680, AT1G58040, AT1G58170, AT1G62520, AT1G68220, AT1G68470, AT1G70000, AT1G73850, AT1G75960, AT1G76580,
AT1G77960, AT1G78010, AT1G78070, AT1G78310, AT1G80130, AT2G01020, AT2G01023, AT2G01034, AT2G01990, AT2G03000, AT2G03320, AT2G07360, AT2G07981, AT2G14840, AT2G15640, AT2G22590, AT2G22900, AT2G23118, AT2G24560, AT2G25910, AT2G27660, AT2G27700, AT2G34540, AT2G36220, AT2G36895,
AT2G39000, AT2G40460, AT2G41130, AT2G41231, AT2G42520, AT2G43141, AT2G45040, AT3G02750, AT3G02900, AT3G03280, AT3G03990, AT3G10510, AT3G11590, AT3G11591, AT3G13820, AT3G14890, AT3G16370, AT3G17675, AT3G18880, AT3G19690, AT3G22070, AT3G24518, AT3G25210, AT3G26782, AT3G29680,
AT3G33055, AT3G33058, AT3G33109, AT3G41761, AT3G41979, AT3G47400, AT3G49220, AT3G49925, AT3G50210, AT3G51190, AT3G56770, AT3G58330, AT3G59940, AT3G60110, AT3G62200, AT3G63095, AT4G02660, AT4G06700, AT4G06708, AT4G08145, AT4G08867, AT4G10650, AT4G12410, AT4G15475, AT4G17975,
AT4G17990, AT4G18823, AT4G19220, AT4G22620, AT4G24760, AT4G25300, AT4G28350, AT4G30650, AT4G33060, AT4G36850, AT4G38260, AT5G04680, AT5G06700, AT5G07710, AT5G07870, AT5G08580, AT5G10340, AT5G10410, AT5G11425, AT5G11720, AT5G13200, AT5G14370, AT5G16550, AT5G18350, AT5G18661,
AT5G19640, AT5G25930, AT5G26630, AT5G27810, AT5G31821, AT5G36100, AT5G37175, AT5G38820, AT5G41270, AT5G49790, AT5G49920, AT5G50170, AT5G51590, AT5G53260, AT5G54550, AT5G54560, AT5G55330, AT5G55855, AT5G57000, AT5G57120, AT5G60190, AT5G61190, AT5G61495, AT5G61510, AT5G63370,
AT5G65660, AT5G67130, ATCSA-1, AUF2, AVP1, BAM5, BEH1, BETA-VPE, BPA1, BTI3, CCP2, CER1, CESA1, CHX18, CKS, CKX5, CLE5, CNGC18, COPT3, COR47, Cpn60beta4, CYN, CYP86A4, CYP96A5, DL1D,
EDA3, EDA5, emb2458, EMB2730, ERD10, ERD7, FBW2, FD3, FHY1, FLA2, FLA9, FMO GS-OX4, FRS5, GAMMA-TIP, GATA11, GATL2, GDU6, GID1A, GolS3, GSA1, HDG1, HKT1, HVA22D, HVA22E, IRT3,
KEA1, KEA6, KIN2, LACS3, LBD11, LDL1, LTI30, MAP65-8, MAPKKK18, MES10, MPK4, MSBP1, MUR3, MYBR1, MYC2, NAC005, NAC3, NAP57, NAS4, NATA1, NIC2, NIC3, NPC2, NRS/ER, NRT2.5,
NTRA, NUA, OEP16-1, OEP37, OFP10, OLEO4, OZS1, PAI2, PAP2, PES2, PFK2, PGSIP3, PLC1, PLDP2, PLR1, PRA8, PRF5, PSB29, RAB28, RAD23A, RAP2.6, RAS1, RAV2, REN1, RGL3,
RHA1A, RIC6, RKP, RLP34, RSZ22, SBT4.12, SCO3, SLD5, SLOMO, SMT2, SOL1, SR1, SUMO3, SUN1, SUVR2, SWEET13, SWEET9, SYP71, TBL27, TBL41, TBL5, TMAC2, tny, TRIP-1, TRP1,
UBC6, UBQ12, UGT73B3, UGT84A2, UGT87A2, UMAMIT29, UPM1, VGT1, WRKY29, WRKY4, WRKY67, WSD1, ZAT6, ZIP5

Transcription factor: ddf2 (AT1G63030)
